aerobic respiration
Xenopus laevis, Gene Ontology annotations

The enzymatic release of energy from inorganic and organic compounds (especially carbohydrates and fats) which requires oxygen as the terminal electron acceptor.

Identifier: GO:0009060
Parent terms: is a cellular respiration
Child terms with annotated genes: pyruvate decarboxylation to acetyl-CoA (7); glycolytic process (38); tricarboxylic acid cycle (24); oxidative phosphorylation (47); aerobic electron transport chain (40)
Aspect: biological process
Evidence codes: IEA electronic annotation

Genes annotated directly: acts upstream of or within, IEA (8):
pdhx.S, mtfr2.L, dlat.L, mtfr1.S, mtfr1.L, uqcr10.S, mtfr1l.L, pdhx.L

Further genes annotated to more specific terms (112):
- aco2.L (aconitase 2 L homeolog)
- aco2.S (aconitase 2 S homeolog)
- aldoa.L (aldolase, fructose-bisphosphate A L homeolog)
- aldoa.S (aldolase, fructose-bisphosphate A S homeolog)
- aldob.L (aldolase, fructose-bisphosphate B L homeolog)
- aldob.S (aldolase, fructose-bisphosphate B S homeolog)
- aldoc.L (aldolase, fructose-bisphosphate C L homeolog)
- bpgm.L (bisphosphoglycerate mutase L homeolog)
- bpgm.S (bisphosphoglycerate mutase S homeolog)
- cox4i1.S (cytochrome c oxidase subunit IV isoform 1 S homeolog)
- cox4i2.L (cytochrome c oxidase subunit 4I2 L homeolog)
- cox4i2.S (cytochrome c oxidase subunit 4I2 S homeolog)
- cox5a.L (cytochrome c oxidase subunit Va L homeolog)
- cox5a.S (cytochrome c oxidase subunit Va S homeolog)
- cox5b.2.L (cytochrome c oxidase subunit Vb, gene 2 L homeolog)
- cox5b.L (cytochrome c oxidase subunit Vb, gene 1 L homeolog)
- cox5b.S (cytochrome c oxidase subunit Vb, gene 1 S homeolog)
- cox6a1.L (cytochrome c oxidase subunit 6A1 L homeolog)
- cox6a1.S (cytochrome c oxidase subunit 6A1 S homeolog)
- cox6a2.L (cytochrome c oxidase subunit VIa polypeptide 2 L homeolog)
- cox6c.L (cytochrome c oxidase subunit VIc L homeolog)
- cox6c.S (cytochrome c oxidase subunit VIc S homeolog)
- cox7a2.L (cytochrome c oxidase subunit 7A2 L homeolog)
- cox7a2.S (cytochrome c oxidase subunit 7A2 S homeolog)
- cox7a2l.L (cytochrome c oxidase subunit VIIa polypeptide 2 like L homeolog)
- cox7b.L (cytochrome c oxidase subunit VIIb L homeolog)
- cox7b.S (cytochrome c oxidase subunit VIIb S homeolog)
- cox7c.L (cytochrome c oxidase subunit VIIc L homeolog)
- cox7c.S (cytochrome c oxidase subunit VIIc S homeolog)
- cs.L (citrate synthase L homeolog)
- cs.S (citrate synthase S homeolog)
- dlst.L (dihydrolipoamide S-succinyltransferase (E2 component of 2-oxo-glutarate complex) L homeolog)
- dlst.S (dihydrolipoamide S-succinyltransferase (E2 component of 2-oxo-glutarate complex) S homeolog)
- eno1.L (enolase 1 L homeolog)
- eno1.S (enolase 1 S homeolog)
- eno3.L (enolase 3 (beta, muscle) L homeolog)
- eno4.L (enolase 4 L homeolog)
- foxk2.L (forkhead box K2 L homeolog)
- gapdh.L (glyceraldehyde-3-phosphate dehydrogenase L homeolog)
- gapdh.S (glyceraldehyde-3-phosphate dehydrogenase S homeolog)
- gck.L (glucokinase (hexokinase 4) L homeolog)
- gpi.L (glucose-6-phosphate isomerase L homeolog)
- gpi.S (glucose-6-phosphate isomerase S homeolog)
- hk1.L (hexokinase 1 L homeolog)
- hk3.L (hexokinase 3 L homeolog)
- hk3.S (hexokinase 3 S homeolog)
- hkdc1.L (hexokinase domain containing 1 L homeolog)
- hkdc1.S (hexokinase domain containing 1 S homeolog)
- idh3a.L (isocitrate dehydrogenase (NAD(+)) 3 alpha L homeolog)
- idh3a.S (isocitrate dehydrogenase (NAD(+)) 3 alpha S homeolog)
- idh3b.S (isocitrate dehydrogenase (NAD(+)) 3 beta S homeolog)
- idh3g.S (isocitrate dehydrogenase (NAD(+)) 3 gamma S homeolog)
- mdh2.L (malate dehydrogenase 2 L homeolog)
- mdh2.S (malate dehydrogenase 2 S homeolog)
- ndufa10.L (NADH:ubiquinone oxidoreductase subunit A10 L homeolog)
- ndufa10.S (NADH:ubiquinone oxidoreductase subunit A10 S homeolog)
- ndufa11.L (NADH:ubiquinone oxidoreductase subunit A11 L homeolog)
- ndufa11.S (NADH:ubiquinone oxidoreductase subunit A11 S homeolog)
- ndufa7.L (NADH:ubiquinone oxidoreductase subunit A7 L homeolog)
- ndufa7.S (NADH:ubiquinone oxidoreductase subunit A7 S homeolog)
- ndufa8.L (NADH:ubiquinone oxidoreductase subunit A8 L homeolog)
- ndufa8.S (NADH:ubiquinone oxidoreductase subunit A8 S homeolog)
- ndufb6.L (NADH:ubiquinone oxidoreductase subunit B6 L homeolog)
- ndufb6.S (NADH:ubiquinone oxidoreductase subunit B6 S homeolog)
- ndufb8.L (NADH:ubiquinone oxidoreductase subunit B8 L homeolog)
- ndufb8.S (NADH:ubiquinone oxidoreductase subunit B8 S homeolog)
- ndufb9.L (NADH:ubiquinone oxidoreductase subunit B9 L homeolog)
- ndufb9.S (NADH:ubiquinone oxidoreductase subunit B9 S homeolog)
- ndufc2.S (NADH:ubiquinone oxidoreductase subunit C2 S homeolog)
- ndufs1.L (NADH:ubiquinone oxidoreductase core subunit S1 L homeolog)
- ndufs1.S (NADH:ubiquinone oxidoreductase core subunit S1 S homeolog)
- ndufv1.L (NADH:ubiquinone oxidoreductase core subunit V1 L homeolog)
- ndufv2.L (NADH:ubiquinone oxidoreductase core subunit V2 L homeolog)
- ogdhl.L (oxoglutarate dehydrogenase like L homeolog)
- pdha1.L (pyruvate dehydrogenase E1 alpha 1 subunit L homeolog)
- pdha1.S (pyruvate dehydrogenase E1 alpha 1 subunit S homeolog)
- pdhb.L (pyruvate dehydrogenase E1 beta subunit L homeolog)
- pdhb.S (pyruvate dehydrogenase E1 beta subunit S homeolog)
- pfkm.L (phosphofructokinase, muscle L homeolog)
- pfkm.S (phosphofructokinase, muscle S homeolog)
- pfkp.L (phosphofructokinase, platelet L homeolog)
- pfkp.S (phosphofructokinase, platelet S homeolog)
- pgam1.L (phosphoglycerate mutase 1 L homeolog)
- pgam1.S (phosphoglycerate mutase 1 S homeolog)
- pgam2.L (phosphoglycerate mutase 2 L homeolog)
- pgam2.S (phosphoglycerate mutase 2 S homeolog)
- pgk1.L (phosphoglycerate kinase 1 L homeolog)
- pgk1.S (phosphoglycerate kinase 1 S homeolog)
- pklr.L (pyruvate kinase L/R L homeolog)
- pklr.S (pyruvate kinase L/R S homeolog)
- pkm.L (pyruvate kinase M1/2 L homeolog)
- pkm.S (pyruvate kinase M1/2 S homeolog)
- sdha.L (succinate dehydrogenase complex subunit A, flavoprotein (Fp) L homeolog)
- sdha.S (succinate dehydrogenase complex subunit A, flavoprotein (Fp) S homeolog)
- sdhaf2.S (succinate dehydrogenase complex assembly factor 2 S homeolog)
- sdhb.L (succinate dehydrogenase complex subunit B, iron sulfur (Ip) L homeolog)
- sdhb.S (succinate dehydrogenase complex subunit B, iron sulfur (Ip) S homeolog)
- sdhc.S (succinate dehydrogenase complex subunit C S homeolog)
- sdhd.L (succinate dehydrogenase complex subunit D, integral membrane protein L homeolog)
- sdhd.S (succinate dehydrogenase complex subunit D, integral membrane protein S homeolog)
- sucla2.L (succinate-CoA ligase, ADP-forming, beta subunit L homeolog)
- sucla2.S (succinate-CoA ligase, ADP-forming, beta subunit S homeolog)
- suclg1.S (succinate-CoA ligase, alpha subunit S homeolog)
- suclg2.L (succinate-CoA ligase, GDP-forming, beta subunit L homeolog)
- tpi1.L (triosephosphate isomerase 1 L homeolog)
- tpi1.S (triosephosphate isomerase 1 S homeolog)
- uqcc3.L (ubiquinol-cytochrome c reductase complex assembly factor 3 L homeolog)
- uqcrb.L (ubiquinol-cytochrome c reductase binding protein L homeolog)
- uqcrb.S (ubiquinol-cytochrome c reductase binding protein S homeolog)
- uqcrh.L (ubiquinol-cytochrome c reductase hinge protein L homeolog)
- uqcrh.S (ubiquinol-cytochrome c reductase hinge protein S homeolog)
- uqcrq.S (ubiquinol-cytochrome c reductase complex III subunit VII S homeolog)
